Organism: Homo sapiens
Source: Rat Genome Database disease ontology annotations
Evidence codes: IAGP association of genotype and phenotype

Genes annotated directly (1):
- MED12 (mediator complex subunit 12): IAGP from ClinVar; IAGP from OMIM; IAGP from ClinVar PMID:25741868; 1 more

Disease: Hardikar Syndrome
Identifier: DOID:9003401
Synonyms: cholestasis-pigmentary retinopathy-cleft palate syndrome; HDKR
Parent terms: is a retinitis pigmentosa; is a cholestasis; is a syndrome; is a cleft palate
